Organism: Danio rerio
Source: Alliance of Genome Resources curated wild-type expression
Aspect: zebrafish anatomy

Genes expressed here (6):
- shha (sonic hedgehog signaling molecule a): (Segmentation:14-19 somites, RNA in situ) PMID:15617692
- cfap52 (cilia and flagella associated protein 52): (Segmentation:10-13 somites, RNA in situ) PMID:17394468
- sb:cb101 (sb:cb101): (Segmentation:14-19 somites, RNA in situ)
- fgf8a (fibroblast growth factor 8a): (Segmentation:14-19 somites, RNA in situ)
- rfx2 (regulatory factor X, 2 (influences HLA class II expression)): (Segmentation:14-19 somites, RNA in situ)
- ca16b (carbonic anhydrase XVI b): (Segmentation:14-19 somites, RNA in situ)

Structure: floor plate neural rod
Floor plate that is part of the neural rod.
Identifier: ZFA:0000887
Synonyms: floorplate neural rod
Parent terms: is a anatomical entity; is a multi-tissue structure; part of floor plate; part of neural rod
